Spondyloepimetaphyseal Dysplasia, Borochowitz-Cormier-Daire Type
Homo sapiens, Rat Genome Database disease ontology annotations

Identifier: DOID:9007064
Synonyms: SEMDBCD; SEMD, MATN3-related; spondyloepimetaphyseal dysplasia, MATN3-related; spondyloepimetaphyseal dysplasia, matrilin-3 related; SPONDYLOEPIMETAPHYSEAL DYSPLASIA, MATRILIN-3 TYPE
Parent terms: is a spondyloepimetaphyseal dysplasia
Evidence codes: EXP inferred from experiment; IAGP association of genotype and phenotype

Genes annotated directly (1):
- MATN3 (matrilin 3): EXP from CTD; IAGP from ClinVar; IAGP from OMIM; 2 more
